Disease: trigeminal neuralgia
Species: Rattus norvegicus
Database: Rat Genome Database disease ontology annotations
Description: A syndrome characterized by recurrent episodes of excruciating pain lasting several seconds or longer in the sensory distribution of the TRIGEMINAL NERVE. Pain may be initiated by stimulation of trigger points on the face, lips, or gums or by movement of facial muscles or chewing. Associated conditions include MULTIPLE SCLEROSIS, vascular anomalies, ANEURYSMS, and neoplasms. (Adams et al., Principles of Neurology, 6th ed, p187)
Identifier: DOID:12098
Synonyms: epileptiform neuralgia; epileptiform neuralgias; Fothergill disease; Idiopathic Trigeminal Neuralgia; idiopathic trigeminal neuralgias; Secondary Trigeminal Neuralgia
Parent terms: is a syndrome; is a trigeminal nerve disease
Evidence codes: IDA direct assay; IEP expression pattern; ISO sequence orthology; ISS sequence or structural similarity

Genes annotated directly (19):
- Mapk9 (mitogen-activated protein kinase 9): ISO from CTD PMID:27093858
- Ntrk2 (neurotrophic receptor tyrosine kinase 2): treatment, IEP PMID:32193501
- Prkcg (protein kinase C, gamma): ISO from CTD PMID:27093858
- Gabrg1 (gamma-aminobutyric acid type A receptor subunit gamma 1): ISS from MouseDO
- Il1b (interleukin 1 beta): ISO from CTD PMID:27093858
- Aif1 (allograft inflammatory factor 1): ISO from CTD PMID:27093858
- Btd (biotinidase): ISO from ClinVar PMID:10400129
- Fos (Fos proto-oncogene, AP-1 transcription factor subunit): ISO from CTD PMID:27093858
- Cdk5 (cyclin-dependent kinase 5): IDA PMID:21161138
- Mir125a (microRNA 125a): IEP PMID:25380251
- Calca (calcitonin-related polypeptide alpha): ISO from CTD PMID:27093858
- Gfap (glial fibrillary acidic protein): ISO from CTD PMID:27093858
- Mapk8 (mitogen-activated protein kinase 8): ISO from CTD PMID:27093858
- Mapk3 (mitogen activated protein kinase 3): ISO from CTD PMID:27093858
- Bdnf (brain-derived neurotrophic factor): treatment, IEP PMID:32193501
- Cdk5r1 (cyclin-dependent kinase 5 regulatory subunit 1): IEP PMID:21161138
- Mapk1 (mitogen activated protein kinase 1): ISO from CTD PMID:27093858
- Grin1 (glutamate ionotropic receptor NMDA type subunit 1): ISO from CTD PMID:27093858
- Tnf (tumor necrosis factor): ISO from CTD PMID:27093858
